Organism: Saccharomyces cerevisiae
Source: YeastEnrichr library KEGG 2019
Set type: genes taking part in a curated pathway

Genes (38):
MRI1, HOM2, STR2, MDH3, MEU1, UTR4, MET2, MCY1, CYS3, MHT1, SAM4, SAM1, CHA1, AAT2, SPE2, STR3, SPE4, CYS4, SPE3, IRC7, MDH1, MDE1, ARO8, MET17, GSH2,
BAT2, TUM1, HOM6, BAT1, YKL069W, HOM3, GSH1, AAT1, MET6, SAH1, ADI1, MDH2, SAM2

Gene list: Cysteine and methionine metabolism
